Organism: Homo sapiens
Source: Harmonizome dataset GeneRIF Biological Term Annotations
Set type: biological term
Association: gene-biological term associations from literature-supported statements describing functions of genes
Measurement: association by literature curation

Genes (15):
APCDD1, CDH3, CDSN, DSC3, DSG4, EPS8L3, FLG, HR, LIPC, LIPH, LPAR6, POC1A, RPL21, SNRPE, ST14

Gene set: hypotrichosis
A hair disease that is characterized by sparse hair on the scalp resulting from abnormal hair follicle development and has_material_basis in mutations in proteins involved in hair growth, division or proliferation of cells within hair follicles. (Human Disease Ontology, DOID_4535)
